regulation of cell differentiation
Macaca mulatta, Gene Ontology annotations

Any process that modulates the frequency, rate or extent of cell differentiation, the process in which relatively unspecialized cells acquire specialized structural and functional features.

Identifier: GO:0045595
Parent terms: is a regulation of developmental process; is a regulation of cellular process
Regulates: regulates cell differentiation
Child terms with annotated genes: regulation of epithelial to mesenchymal transition (77); regulation of macrophage derived foam cell differentiation (25); regulation of epithelial cell differentiation (95); regulation of chondrocyte differentiation (26); negative regulation of cell differentiation (335); positive regulation of cell differentiation (478); regulation of fat cell differentiation (69); regulation of myoblast differentiation (35); regulation of neuron differentiation (65); regulation of osteoblast differentiation (78); regulation of glial cell differentiation (25); regulation of timing of cell differentiation (1); regulation of pigment cell differentiation (1); regulation of muscle cell differentiation (75); regulation of cell development (415); regulation of cell differentiation involved in embryonic placenta development (1); regulation of cardiac endothelial to mesenchymal transition (1); regulation of hematopoietic progenitor cell differentiation (22); regulation of endodermal cell differentiation (5); regulation of myofibroblast differentiation (4); regulation of cardiocyte differentiation (20); regulation of mesodermal cell differentiation (4); regulation of stem cell differentiation (41); regulation of skeletal muscle cell differentiation (14); regulation of tendon cell differentiation (1); regulation of vasculogenesis (12)
Aspect: biological process
Further genes annotated only to more specific terms: 834
Evidence codes: IBA biological aspect of ancestor; IEA electronic annotation; ISS sequence or structural similarity

Genes annotated directly (1):
- TFAP2B (transcription factor AP-2 beta): involved in, IEA; ISS

Genes annotated directly: involved in, IEA (21):
LOC100426567, PTBP3, ZNF10, TNR, NOTCH3, PTEN, FES, SIK1, GDNF, FRZB, KLF4, KAT8, ZNF589, CHD5, LTBP3, CCN4, NOTCH4, FGFR2, TCFL5, PTK2, ZBTB16

Genes annotated directly: involved in, IBA (10):
- PLEKHB1 (pleckstrin homology domain containing B1)
- BCL6 (BCL6 transcription repressor)
- CEBPB (CCAAT enhancer binding protein beta)
- RUNX2 (RUNX family transcription factor 2)
- LIF (LIF interleukin 6 family cytokine)
- BCL6B (BCL6B transcription repressor)
- RUNX1 (RUNX family transcription factor 1)
- PTBP1 (polypyrimidine tract binding protein 1)
- CEBPD (CCAAT enhancer binding protein delta)
- RUNX3 (RUNX family transcription factor 3)
